Transcription factor: ZFP64 (ZFP64 zinc finger protein)
Species: Homo sapiens
Database: ChEA3 tissue library, pancreas
Content: genes co-expressed with the factor in samples of this tissue

Co-expressed genes (300):
SHC1, ZNF114, CCDC102A, CPNE1, TRIP6, AMOTL2, DPF2, C8orf58, CPNE2, ADISSP, ENTREP3, PPP1CA, ERCC2, TPD52L2, ACTMAP, ARMC6, FANCG, FOXRED1, DHCR7, DAGLB, LHX2, TUBB, TSPAN4, E2F4, RP11-1166P10.1,
NUP210, PACSIN3, CAD, C19orf33, CDC25B, PKN3, RP11-85G20.2, CABLES2, AHCY, OPRL1, OTX1, MYBL2, CDT1, GRWD1, HSPA9P1, TP73, RRP7A, ANKS6, IFITM9P, QPCTL, MEAK7, TM4SF19, KRT8P13, LBX2, SPINDOC,
VAC14, CNN2, RP5-1099D15.1, FLOT2, PRMT7, KCNS1, TOP1MT, NLE1, C19orf48P, COX6A1P2, ZBTB12, KIF24, PPP2R5D, TOMM40, FANCE, HGH1, GMEB2, BAG6, KISS1, BAK1, HDGF, MED22, DLK2, PRMT1, SNX15,
RPS6KB2, SMG9, PPP1R14BP3, CORO1B, TXNRD2, RPL37P6, FLII, MCM5, MOCOS, PYCR3, KRT18P19, FAM86C1P, ADRM1, GALNS, GTPBP3, HROB, KRT8P22, UBOX5, CCNF, ESPL1, MEN1, KRT8P33, FJX1, HNRNPA1P63, MCRS1,
KRT8P32, TP53, GRK6, KIF7, SNRPA, KCTD15, KIF22, EIF3FP3, CEP72, CHST14, FADS3, SARS2, ZC3H18, SHMT2, ISL2, SIGMAR1, HMBS, TGIF2-RAB5IF, MAF1, GSDME, ARMC7, MVD, MCM2, PLK1, DDX27,
SCYL1, LIG1, SDHAP3, ACY1, INCENP, TEAD4, FDX1P1, PYCR1, EHMT2, EIF6, MKX, VARS1, TK1, MTG2, GPR137, NUP93, EHD1, GSS, HNRNPA1P34, TRIM14, PPM1F, XXBAC-BPG246D15.9, GTSE1, FTSJ1, TROAP,
ANKRD2, CYTH3, NSUN5, WDR62, GALK1, CHRNB1, SMPD4, GRINA, POLA2, PHF19, GTF3C2, KRT8P51, ZNF408, TEDC2, RUVBL2, NECAB3, DYSF, TCOF1, NAT10, CLMB, TIMCCP1, CHAF1A, RNPEP, THOP1, NPRL3,
NOP56P1, KRT8P49, SH3BP5L, CATSPERZ, IFITM2, KRT8P5, RP11-989E6.13, GAREM2, DPP3, ADAMTSL5, NRM, KRT18P10, GTF2H4, PUF60, RALY, TMIE, CENPO, FANCA, ACTB, RTP3, CAPNS1, ADA, ABHD17AP1, KIFC1, MRPL4,
KRT8P7, SDHA, FARSA, AC004231.7, TMX2-CTNND1, CTD-2135J3.4, FAM53A, ASIC1, RASGEF1C, ZNF696, TTLL12, TWF2, UBQLN4, SHMT1, GREB1L, MARVELD1, HMGN2P6, RPS16P9, WDR46, PPME1, MICALL1, KRT18P28, CCDC85C, PPT2, PARP4P2,
KRT18P39, RHOD, CHMP1A, TUBA1C, SKP2, GPT2, CDK16, PEX14, PDK2, GS1-184P14.2, GPS1, BST1, RP1-186E20.1, PROSER2, MYO1C, POLD2, BDNF, DMKN, SNX8, SLC47A1, VSTM1, PTPN1, IFRD2, ACD, POLE,
ERAL1, PFN1P1, CTC-360G5.8, TPRA1, ERFE, TRIM65, HRCT1, CENPM, POLR2J4, UCP2, POC1A, TACC3, CNN2P1, DBF4B, LRRC8E, TM4SF19-DYNLT2B, CNOT3, HOMER3, ZNF581, BTN2A3P, NDE1, TUBB4B, ITGA3, H2AX, ORAI1,
DAMA-236L13.20, PTDSS2, EEFSEC, TCF19, HMGA1P1, DDX54, BYSL, SLC1A5, POLR2E, CDCA7L, PRR19, RP11-104D3.2, E2F8, ACAD9, MAPK7, OGG1, PRPF6, FPGS, HYAL3, GYS1, LATS2, GOT2P3, SLC35H1, OTUB1, PPP5C
